Organism: Danio rerio
Source: FishEnrichr library GO Biological Process GeneRIF
Set type: genes linked to the term through PubMed papers that mention both

Genes (12):
csf3a, etsrp, gata1a, gfi1ab, irf8, ism1, meis1b, mpx, rag1, runx1, spi1b, tmem88a

Gene set: regulation of neutrophil differentiation (GO:0045658)
